# MSapapaa

Organism: Caenorhabditis elegans
Source: WormBase anatomy annotations

embryonic cell

Genes expressed here (3):
- elt-6 (Transcription factor elt-6): WBPaper00004833
- egl-18 (Putative transcription factor egl-18): WBPaper00004833
- attf-4 (AT hook-containing protein attf-4): WBPaper00040986

Identifier: WBbt:0005881
Parent terms: is a embryonic cell
